Relations of Homo sapiens DIRAS3 in curated interaction databases, through Pathway Commons

DIRAS3 interacts with ABCC1 (BioGRID) [PMID 34079125]; ADCY9 (BioGRID) [PMID 34079125]; ADD3 (BioGRID) [PMID 34079125]; ADGRL2 (BioGRID) [PMID 34079125]; AFG3L2 (BioGRID) [PMID 34079125]; ALCAM (BioGRID) [PMID 34079125]; ANK3 (BioGRID) [PMID 34079125]; ANKRD26 (BioGRID) [PMID 34079125]; APC (IntAct/BioGRID) [PMID 25640309]; ARF1 (BioGRID) [PMID 34079125]; ARHGAP1 (BioGRID) [PMID 34079125]; ARHGAP21 (BioGRID) [PMID 34079125]; ATG14 (BioGRID) [PMID 24879154]; ATP1A1 (BioGRID) [PMID 34079125]; ATP2B1 (BioGRID) [PMID 34079125]; ATP5F1B (BioGRID) [PMID 34079125]; ATP7A (BioGRID) [PMID 34079125]; ATPAF1 (BioGRID) [PMID 34079125]; BAG4 (IntAct/BioGRID) [PMID 25640309]; BASP1 (BioGRID) [PMID 34079125]; BECN1 (BioGRID) [PMID 24879154]; BRAF (BioGRID) [PMID 34079125]; BRMS1 (IntAct/BioGRID) [PMID 25640309]; BSG (BioGRID) [PMID 34079125]; C2CD4C (BioGRID) [PMID 34079125].
DIRAS3 interacts with CACHD1 (BioGRID) [PMID 34079125]; CACYBP (BioGRID) [PMID 34079125]; CAV1 (BioGRID) [PMID 34079125]; CBARP (BioGRID) [PMID 34079125]; CBX6 (BioGRID) [PMID 33961781]; CCDC88A (BioGRID) [PMID 34079125]; CDC37 (BioGRID) [PMID 34079125]; CDC42BPA (BioGRID) [PMID 34079125]; CDC42EP1 (BioGRID) [PMID 34079125]; CDCA3 (BioGRID) [PMID 34079125]; CEMIP2 (BioGRID) [PMID 34079125]; CEP89 (BioGRID) [PMID 34079125]; CHEK2 (IntAct/BioGRID) [PMID 25640309]; CNNM3 (BioGRID) [PMID 34079125]; CNP (BioGRID) [PMID 34079125]; CPD (BioGRID) [PMID 34079125]; CPNE8 (BioGRID) [PMID 34079125]; CTNND1 (BioGRID) [PMID 34079125]; CXADR (BioGRID) [PMID 34079125]; DCAF10 (IntAct/BioGRID) [PMID 26186194, 28514442, 33961781]; DEPDC1B (BioGRID) [PMID 34079125]; DLG1 (BioGRID) [PMID 34079125]; DLG5 (BioGRID) [PMID 34079125]; DSC2 (BioGRID) [PMID 34079125]; DSG2 (BioGRID) [PMID 34079125].
DIRAS3 interacts with DST (BioGRID) [PMID 34079125]; DTNA (BioGRID) [PMID 34079125]; ECPAS (BioGRID) [PMID 34079125]; EFNB1 (BioGRID) [PMID 34079125]; EFNB2 (BioGRID) [PMID 34079125]; EFR3A (BioGRID) [PMID 34079125]; EFR3B (BioGRID) [PMID 34079125]; EGFR (BioGRID) [PMID 34079125]; ELMOD3 (BioGRID) [PMID 34079125]; EPB41L1 (BioGRID) [PMID 34079125]; EPB41L2 (BioGRID) [PMID 34079125]; EPB41L4A (BioGRID) [PMID 34079125]; EPB41L5 (BioGRID) [PMID 34079125]; EPHA2 (BioGRID) [PMID 34079125]; EPHA7 (BioGRID) [PMID 34079125]; EPN2 (BioGRID) [PMID 34079125]; ESYT2 (BioGRID) [PMID 34079125]; F11R (BioGRID) [PMID 34079125]; FAM131B (BioGRID) [PMID 34079125]; FAM135A (BioGRID) [PMID 34079125]; FAM83B (BioGRID) [PMID 34079125]; FAM91A1 (BioGRID) [PMID 34079125]; FARP1 (BioGRID) [PMID 34079125]; FCHO2 (BioGRID) [PMID 34079125]; FERMT2 (BioGRID) [PMID 34079125].
DIRAS3 interacts with FEZ2 (IntAct/BioGRID) [PMID 26186194, 28514442]; FGFR4 (IntAct/BioGRID) [PMID 25640309]; FKBP4 (BioGRID) [PMID 34079125]; FLOT2 (BioGRID) [PMID 34079125]; FLVCR1 (BioGRID) [PMID 34079125]; FMN2 (BioGRID) [PMID 34079125]; FRS2 (BioGRID) [PMID 34079125]; GAB1 (BioGRID) [PMID 34079125]; GLMN (BioGRID) [PMID 34079125]; GOLGA3 (BioGRID) [PMID 34079125]; GOLGA4 (BioGRID) [PMID 34079125]; GOPC (BioGRID) [PMID 34079125]; GPRIN3 (BioGRID) [PMID 34079125]; HECTD1 (BioGRID) [PMID 26186194]; HERC1 (BioGRID) [PMID 34079125]; HGS (BioGRID) [PMID 34079125]; HIP1 (BioGRID) [PMID 34079125]; HIP1R (BioGRID) [PMID 34079125]; HLA-A (BioGRID) [PMID 34079125]; HNF4A (BIND) [PMID 14988562]; HRAS (BioGRID) [PMID 22605333]; HUWE1 (BioGRID) [PMID 34079125]; IGF2R (BioGRID) [PMID 34079125]; ILDR2 (BioGRID) [PMID 34079125]; IPO5 (BioGRID) [PMID 34079125].
DIRAS3 interacts with IPO7 (BioGRID) [PMID 34079125]; IPO8 (BioGRID) [PMID 34079125]; IRS4 (BioGRID) [PMID 34079125]; ITGA2 (BioGRID) [PMID 34079125]; ITGA6 (BioGRID) [PMID 34079125]; ITGB1 (BioGRID) [PMID 34079125]; JUP (BioGRID) [PMID 34079125]; KCNB2 (BioGRID) [PMID 34079125]; KIAA1549 (BioGRID) [PMID 34079125]; KIDINS220 (BioGRID) [PMID 34079125]; KIF1B (BioGRID) [PMID 34079125]; KIRREL1 (BioGRID) [PMID 34079125]; KRAS (IntAct/BioGRID) [PMID 25640309]; LEMD3 (BioGRID) [PMID 34079125]; LLGL1 (BioGRID) [PMID 34079125]; LMNB1 (BioGRID) [PMID 34079125]; LNPEP (BioGRID) [PMID 34079125]; LRBA (BioGRID) [PMID 34079125]; LRRC49 (BioGRID) [PMID 34079125]; LRRC59 (BioGRID) [PMID 34079125]; LSR (BioGRID) [PMID 34079125]; LTV1 (BioGRID) [PMID 34079125]; LYN (BioGRID) [PMID 34079125]; LZTS2 (BioGRID) [PMID 34079125]; MACF1 (BioGRID) [PMID 34079125].
DIRAS3 interacts with MACROH2A1 (BioGRID) [PMID 34079125]; MAGED2 (BioGRID) [PMID 34079125]; MAP3K21 (BioGRID) [PMID 34079125]; MAP3K9 (BioGRID) [PMID 34079125]; MAP4K4 (BioGRID) [PMID 34079125]; MAP4K5 (BioGRID) [PMID 34079125]; MARK2 (BioGRID) [PMID 34079125]; MARK3 (BioGRID) [PMID 34079125]; MARVELD2 (BioGRID) [PMID 34079125]; MCAM (BioGRID) [PMID 34079125]; MDM2 (BioGRID) [PMID 26186194]; MEOX2 (BioGRID) [PMID 32296183]; MPP1 (BioGRID) [PMID 34079125]; MPP7 (BioGRID) [PMID 34079125]; MPZL1 (BioGRID) [PMID 34079125]; MTIF2 (IntAct/BioGRID) [PMID 26186194, 28514442, 33961781]; NAP1L1 (BioGRID) [PMID 33961781, 34079125]; NAP1L4 (BioGRID) [PMID 34079125]; NBEA (BioGRID) [PMID 34079125]; NBR1 (BioGRID) [PMID 34079125]; NECTIN2 (BioGRID) [PMID 34079125]; NIBAN2 (BioGRID) [PMID 34079125]; NISCH (BioGRID) [PMID 34079125]; NOTCH1 (BioGRID) [PMID 34079125]; NOTCH2 (BioGRID) [PMID 34079125].
DIRAS3 interacts with NSFL1C (BioGRID) [PMID 34079125]; NUDCD3 (BioGRID) [PMID 34079125]; NUMB (BioGRID) [PMID 34079125]; NUMBL (BioGRID) [PMID 34079125]; OCLN (BioGRID) [PMID 34079125]; P4HB (BioGRID) [PMID 34079125]; PACSIN2 (BioGRID) [PMID 34079125]; PAK4 (BioGRID) [PMID 34079125]; PALB2 (IntAct/BioGRID) [PMID 25640309]; PALM (BioGRID) [PMID 34079125]; PALM2AKAP2 (BioGRID) [PMID 34079125]; PARD3 (BioGRID) [PMID 34079125]; PCDH7 (BioGRID) [PMID 34079125]; PCNX3 (BioGRID) [PMID 34079125]; PEAK1 (BioGRID) [PMID 34079125]; PEX19 (BioGRID) [PMID 34079125]; PHB1 (BioGRID) [PMID 34079125]; PICALM (BioGRID) [PMID 34079125]; PIK3C3 (BioGRID) [PMID 24879154]; PKHD1 (BioGRID) [PMID 34079125]; PKP2 (BioGRID) [PMID 34079125]; PKP4 (BioGRID) [PMID 34079125]; PLCH1 (BioGRID) [PMID 34079125]; PLEKHA1 (BioGRID) [PMID 34079125]; PLEKHA5 (BioGRID) [PMID 34079125].
DIRAS3 interacts with PPFIA1 (BioGRID) [PMID 34079125]; PPFIBP1 (BioGRID) [PMID 34079125]; PPM1D (IntAct/BioGRID) [PMID 25640309]; PPM1G (BioGRID) [PMID 34079125]; PPP1CC (BioGRID) [PMID 34079125]; PSD3 (BioGRID) [PMID 34079125]; PSMC1 (BioGRID) [PMID 34079125]; PSMC3 (BioGRID) [PMID 34079125]; PSMD1 (BioGRID) [PMID 34079125]; PSMD2 (BioGRID) [PMID 34079125]; PSMD4 (BioGRID) [PMID 34079125]; PTPN1 (IntAct/BioGRID) [PMID 25640309]; PTPN13 (BioGRID) [PMID 34079125]; PTPRG (BioGRID) [PMID 34079125]; RAB23 (BioGRID) [PMID 34079125]; RAB7A (BioGRID) [PMID 34079125]; RALGAPA1 (BioGRID) [PMID 34079125]; RAP1GDS1 (BioGRID) [PMID 26186194]; RASAL2 (BioGRID) [PMID 34079125]; RBM11 (BioGRID) [PMID 34079125]; RELL1 (BioGRID) [PMID 34079125]; RHOA (BioGRID) [PMID 26186194]; RICTOR (BioGRID) [PMID 34079125]; RNF19B (IntAct/BioGRID) [PMID 26186194, 28514442, 33961781]; ROR2 (BioGRID) [PMID 34079125].
DIRAS3 interacts with SCAMP1 (BioGRID) [PMID 34079125]; SCAMP3 (BioGRID) [PMID 34079125]; SCARB1 (BioGRID) [PMID 34079125]; SCRIB (BioGRID) [PMID 34079125]; SCYL2 (BioGRID) [PMID 34079125]; SEMA4C (BioGRID) [PMID 34079125]; SEPTIN7 (BioGRID) [PMID 34079125]; SLC12A2 (BioGRID) [PMID 34079125]; SLC12A4 (BioGRID) [PMID 34079125]; SLC12A7 (BioGRID) [PMID 34079125]; SLC19A1 (BioGRID) [PMID 34079125]; SLC1A5 (BioGRID) [PMID 34079125]; SLC29A1 (BioGRID) [PMID 34079125]; SLC30A1 (IntAct/BioGRID) [PMID 26186194, 28514442, 33961781]; SLC38A1 (BioGRID) [PMID 34079125]; SLC38A2 (BioGRID) [PMID 34079125]; SLC39A10 (BioGRID) [PMID 34079125]; SLC39A14 (BioGRID) [PMID 34079125]; SLC39A6 (BioGRID) [PMID 34079125]; SLC3A2 (BioGRID) [PMID 34079125]; SLC4A7 (BioGRID) [PMID 34079125]; SLC6A15 (BioGRID) [PMID 34079125]; SLC6A6 (BioGRID) [PMID 34079125]; SLC6A8 (BioGRID) [PMID 34079125]; SLC7A1 (BioGRID) [PMID 34079125].
DIRAS3 interacts with SLC7A2 (BioGRID) [PMID 34079125]; SLC7A5 (BioGRID) [PMID 34079125]; SLC9A1 (BioGRID) [PMID 34079125]; SNAP23 (BioGRID) [PMID 34079125]; SNX6 (BioGRID) [PMID 34079125]; SPECC1 (BioGRID) [PMID 34079125]; SPTAN1 (BioGRID) [PMID 34079125]; SPTBN1 (BioGRID) [PMID 34079125]; SPTBN2 (BioGRID) [PMID 34079125]; STAM2 (BioGRID) [PMID 34079125]; STAT3 (IntAct) [PMID 21643014]; STEAP3 (BioGRID) [PMID 34079125]; TBC1D10B (BioGRID) [PMID 34079125]; TBC1D8 (BioGRID) [PMID 34079125]; TC2N (BioGRID) [PMID 34079125]; TFRC (BioGRID) [PMID 34079125]; TGFB1 (IntAct/BioGRID) [PMID 25640309]; TIAM1 (BioGRID) [PMID 34079125]; TMEM51 (BioGRID) [PMID 34079125]; TMEM87A (BioGRID) [PMID 34079125]; TOR1AIP1 (BioGRID) [PMID 34079125]; TPD52L2 (BioGRID) [PMID 34079125]; TPGS1 (BioGRID) [PMID 34079125]; TRPM7 (BioGRID) [PMID 34079125]; TUBAL3 (BioGRID) [PMID 34079125].
DIRAS3 interacts with TUBB2B (BioGRID) [PMID 34079125]; TXNL1 (BioGRID) [PMID 34079125]; UBXN4 (BioGRID) [PMID 34079125]; USP6NL (BioGRID) [PMID 34079125]; VAMP2 (BioGRID) [PMID 34079125]; VAMP3 (BioGRID) [PMID 34079125]; VANGL1 (BioGRID) [PMID 34079125]; VANGL2 (BioGRID) [PMID 34079125]; VCP (BioGRID) [PMID 34079125]; VPS45 (BioGRID) [PMID 34079125]; WDR6 (BioGRID) [PMID 34079125]; WT1 (IntAct/BioGRID) [PMID 25640309]; XPR1 (BioGRID) [PMID 34079125]; YES1 (BioGRID) [PMID 34079125]; YKT6 (BioGRID) [PMID 34079125]; ZDHHC5 (BioGRID) [PMID 34079125].